# osteogenesis imperfecta type 22

Organism: Rattus norvegicus
Source: Rat Genome Database disease ontology annotations
Evidence codes: ISO sequence orthology

Osteogenesis imperfecta caused by homozygous mutation in the CCDC134 on chromosome 22q13.

Genes annotated directly (1):
- Ccdc134 (coiled-coil domain containing 134): ISO from OMIM; ISO from ClinVar PMID:25741868

Identifier: DOID:9001928
Synonyms: CCDC134-RELATED CONDITION; OI22; OSTEOGENESIS IMPERFECTA, IIA 22; osteogenesis imperfecta type XXII
Parent terms: is a osteogenesis imperfecta
